microRNA set: positive regulation of heart rate (GO:0010460)
Species: Rattus norvegicus
Database: miEAA, GO Annotations indirect mature

microRNAs (7):
- rno-miR-138-5p
- rno-miR-140-5p
- rno-miR-200a-3p
- rno-miR-30e-5p
- rno-miR-34a-5p
- rno-miR-93-5p
- rno-miR-9a-5p
